Organism: Homo sapiens
Source: Enrichr library Rummagene signatures
Set type: gene sets mined from supplementary tables of open-access papers
Resource: https://rummagene.com/

Labelled down (327):
LIMCH1, SLC12A3, ARHGAP24, CSGALNACT1, GABRA2, PSG9, WDR72, CGN, SYTL4, PCK1, A2M, TGFBR3, CAMK2N1, MECOM, PSG4, KDR, PSG8, MFAP4, CALB1, CMTM4, PODXL, GRAMD1C, S100A2, CLIC5, ATP6V1B1,
MT1X, PTGER3, ESRP1, KIF13B, CEACAM5, FREM1, COL9A2, DNASE1L3, RCAN1, NR3C2, ARG2, FAM107A, TBC1D4, NDRG2, STC1, TBC1D9, PRKCQ, UGT8, EMCN, MRPS6, PLAU, LNX1, GSTM3, ECRG4, AIF1L,
HOXD4, PBLD, CDC50B, CA4, RNF150, SCNN1B, CSRP1, ERP27, KLF9, COBLL1, CEACAM7, F3, SLC26A7, APCDD1, TSPAN8, AQP3, SPRY1, PDE8B, FXYD4, CYFIP2, COL4A4, PTPRB, CDKN1C, SEMA3G, EMP1,
SLC14A1, SH3YL1, NOX4, CA12, EGF, REN, ACP3, SCNN1G, DUSP9, PAQR5, SLC16A5, LDB2, FGFR3, HOXB6, PDGFRA, ST6GAL1, RALYL, DCN, NPY1R, AZGP1, SLC22A12, SH3BP5, HEPH, NELL1, ATP6V0A4,
GPC3, ATP1A1, CAT, FBLN5, WT1, ATP6V0D2, CLMN, CDH5, TFAP2B, APOLD1, PECAM1, FBXO21, PLG, SLC26A4, WLS, SFRP1, WNK4, CADM1, AQP2, SUSD2, RAB25, FAM151A, NTN4, TRIM2, SLC13A3,
GGT6, SERPINA5, OLFM4, EHD3, SGIP1, S1PR3, ACY1, CRHBP, ATP6V1G3, PLAT, ITGA8, STAP1, HPGD, HAO2, RHOBTB3, XPNPEP2, PLN, IRX2, SUCNR1, ATP6V1A, KCNJ10, BCAM, ASS1, NEDD4L, SLC34A1,
TMPRSS2, NPNT, ADH1B, VTCN1, TP53INP2, PLCG2, RAPGEF3, IRF6, SPTBN2, EFHD1, GALNT3, TRIB2, GGT5, COL4A3, TSPAN7, DMRT2, HSD11B2, PDE2A, ALDH6A1, IER2, KLHL14, EHF, CCN1, CLDN8, PLA2G4A,
TBX2, DPEP1, CLDN16, TGFBR2, RERGL, LTBP1, SCNN1A, ANGPT1, TAGLN, TCF21, TMEM213, PALM3, CEACAM1, PRR15, CEL, ADH1C, MUC20, MT2A, DNER, RAP1GAP, FGF9, STON1-GTF2A1L, MPPED2, GP2, CCN2,
MAL, PTH1R, RASD1, KCNJ1, SMARCA2, HEPACAM2, GPC5, ESAM, FABP1, CEACAM6, ECM2, GMPR, CUBN, SOST, KIT, PSG1, SETBP1, CYYR1, S1PR1, MAN1C1, AGTR1, NCOA7, PIPOX, MEIS1, HOXD9,
ATP6V1C2, LRRC2, LIPG, IGFBP2, FXYD1, SH3BP4, FAM3B, SNAI2, IRX1, PSG6, RHCG, PAH, BSPRY, TMEM207, HRG, CTNNAL1, SHISA3, TRIL, PVALB, MEIS2, CSRNP1, RASL11B, CLCNKB, CLEC3B, PSG3,
KNG1, RNASE1, CLDN10, EFEMP1, SLC5A3, SPOCK2, GATA3, PTGER4, ADH1A, ASAP2, AQP6, HSPA2, ITGA2, PLSCR4, GCH1, DACH1, ST6GALNAC3, PDK4, CGNL1, GHR, BTNL9, TCF7L1, ITM2C, ENG, RAMP3,
MUC1, ENPP6, ALDOB, IGFBP5, FERMT2, TFCP2L1, SPINK1, DYNLT3, FOXI1, PSG7, UMOD, FGF1, ERMP1, GPM6B, GNA14, SLC25A33, CDC42EP3, LCN12, NPHS2, PARM1, C7, CLDN19, TIMP3, BMP6, BDKRB2,
HTR2B, AK3, MME, MUC15, ESRRG, ALDH4A1, SOCS2, CLCNKA, MOXD1, FAM43A, TMEM61, THY1, FRY, HPD, MAN1A1, PLCL1, PLVAP, SLCO2A1, CCDC3, PTPRO, GRHL2, HOXD10, STON1, EPAS1, MGP,
TIE1, TMEM45B

Gene set: PMC10022194-12957 2022 2836 MOESM1 ESM.xlsx-down-regulated-Unnamed 6
Study: PMC10022194
